Organism: Homo sapiens
Source: ChEA3 tissue library, adipose
Content: genes co-expressed with the factor in samples of this tissue

Co-expressed genes (300):
CCDC82, ZRANB2, ZDHHC17, FBXO3, TRMT13, GABPA, C11orf58, PHF10, RNF146, OXR1, FBXL3, SRSF11, PLEKHF2, TBC1D15, DCUN1D4, TIA1, CD46, MFSD8, METTL14, PCMTD1, PCMTD2, VAMP4, ARGLU1, STX7, SLAIN2,
CEP57, RBM26, FAR1, ZMAT1, SACM1L, CCNT2, USPL1, ZNF25, ZBTB14, DYNC1LI2, ZMYND11, ENPP4, SLC25A36, CCDC39, ANAPC4, ZBED5, LRRCC1, SF3B1, SEPSECS, NR1D2, SERINC1, PLSCR4, LUC7L2, ZNF326, PCNP,
UFL1, CGGBP1, POLI, RABL3, UBL3, CEP120, SELENOP, ARL14EP, HMGB1, CSDE1, OTUD1, LUC7L3, BNIP2, SEC63, AC069282.6, FAM107B, UBXN4, TMEM168, FCHO2, UPF3B, CRBN, CREBZF, PRP4K, REV1, CREBL2,
PNISR, IMPG1, EIF4E3, IGIP, ZNF449, ZNF204P, NR2C1, TMEM167B, CARD8, MORF4L1, TTC32, PPM1A, PPP3R1, PRPF39, CD164, CPSF6, TTC14, MYSM1, SKAP2, USP12, NEK7, NOVA1, CASD1, FHIP2A, RCOR3,
RNPC3, HNMT, FRA10AC1, KAT2B, RFXAP, TENT2, PAN3, HBP1, SNRNP48, NHLRC3, MDFIC, GNAQ, SEPTIN2, PRKAA1, ABCA11P, THAP12, SENP7, ADGRL4, WHAMMP2, SLU7, MTF2, CMPK1, LMBRD1, MAGOH2P, WSB1,
DPP8, ZBTB26, ZNF33A, SEC62, MIS18BP1, PRPF38B, SLC35A3, TTC33, N4BP2L1, PKN2, ZNF24, GPBP1, SH3BGRL2, PAPOLA, AIDA, GPR160, ATG14, UACA, ZC3H7A, ZNF224, KLHDC1, PAFAH1B1, TUBE1, YTHDC1, DDX17,
WBP4, DDHD2, CTSO, ZNF10, WWP1, IQCB1, ZDHHC21, PPP4R1L, ANKRD49, CEBPG, ZNF182, BCAP29, CLDND1, EXOC1, HNRNPH1, CCDC191, SMNDC1, CD2AP, TM9SF3, SGCB, CLK1, FGL2, NEK3, CERT1, ZNF84,
ECM2, CALCOCO2, PJA2, LEPROT, LSM14A, PPP4R3B, TSPAN12, ABCA5, RIMKLB, KRABD5, RNF38, MARCHF7, THOC1, HNRNPH3, ZMYM6, FYRD1, DDX42, SYPL1, TENM1, TRAPPC6B, UGP2, EMC2, CHURC1, RP11-488L18.4, CCDC68,
U2SURP, RHOQ, CCDC50, ARHGAP19, WAC, SRSF5, TAB2, SMARCE1, PPP2R5C, PRKACB, SAP30L, AP1S2, EOGT, OSBPL9, ZSCAN26, LRRC70, MBTD1, LRRC39, PPWD1, DPY19L2P1, EFCAB14, SLC25A27, DSG2, SEPTIN10, RAB33B,
ZDHHC6, RASSF3, TRIM33, KMT5B, DMTF1, FANCL, PDE6C, TSLIG3B, ATF2, OGA, CAPZA2, SREK1IP1, GIMAP2, ANGEL2, GOLGA8J, PAXBP1, FGFR1OP2, SENP6, PIK3CB, PRKAR1A, TOP2B, GOLGA8N, RNF180, CAV1, TMEM50B,
MSL3, RBM3, SH3GLB1, HSD17B11, LIG4, GIPC2, CRYGS, CEP44, CCNG2, ZBTB33, ACBD5, ZNF700, UBA2, ANKRD29, ERCC5, ETNK1, RASA2, SYCP2, GGNBP2, CRYZL1, CCDC14, AKAP7, ALG10B, RIOK3, ZNF441,
ADAM22, PPP3CB, RBL2, KTN1, UBA5, LPAR6, KRCC1, TAF9B, PGRMC2, METTL4, ARL15, AGO4, CCDC170, NAB1, GOLGA6L5P, HECA, LIMA1, LRRIQ3, PCDHB4, MYCT1, CPED1, RPL22, PLEKHH2, CAT, FMO4

Transcription factor: IKZF5 (IKAROS family zinc finger 5)
